Organism: Homo sapiens
Source: Enrichr library BioPlex 2017
Set type: proteins that physically interact with the named protein or belong to its complex
Resource: http://bioplex.hms.harvard.edu/

Genes (14):
ASB3, BANP, C6orf141, CCNJL, CDC16, CELA3A, DCAF7, FNTB, LYPD4, LZTS2, MAPRE1, PPP2R3A, SIRT6, SUOX

Gene set: TROAP
